# cloacal epithelium of cloacal membrane

Organism: Mus musculus
Source: Alliance of Genome Resources curated wild-type expression
Aspect: anatomical structure

Genes expressed here (1):
- Trp63 (transformation related protein 63): (TS17, RNA in situ) PMID:21042780

Identifier: EMAPA:36070
Parent terms: part of cloacal membrane
